# PMC7190674-41467 2020 15815 MOESM3 ESM.xlsx-Tab3-Tab3 Detailed Information Of The SRG Mutational Landscape CASZ1

Organism: Homo sapiens
Source: Enrichr library Rummagene transcription factors
Set type: gene sets mined from supplementary tables of open-access papers
Resource: https://rummagene.com/

Genes (259):
SNRPB2, TARDBP, AQR, LSM7, NOSIP, MBNL3, SF3B2, CPEB4, CHERP, RNF113A, CDC40, RBM28, HNRNPH1, DHX35, SART3, SNRPF, SF3A2, LSM2, RBM22, CLNS1A, ISY1-RAB43, RBM42, KHSRP, TIAL1, CWC22,
HNRNPCL1, A1CF, HNRNPD, RBM4, CCAR1, SRSF2, SNRPC, HNRNPA1, RBM17, HNRNPM, MBNL2, PCBP1, SAP18, SART1, HNRNPA2B1, ESRP2, PTBP3, PABPC3, SNRPB, KHDRBS2, YBX1, FMR1, DDX23, HNRNPA1L3, RBM5,
WBP11, ESRP1, ZRSR2P1, SMU1, PUF60, CACTIN, YBX2, SRRM4, ZMAT2, IGF2BP3, SLU7, RBM41, RBM10, NAA11, SFPQ, PLRG1, RBFOX1, HNRNPA0, HNRNPH2, HNRNPR, CWC15, PPIL2, SNRPD1, CELF1, NOVA1,
PABPC5, PRPF6, SRSF9, PABPC4, RBFOX3, SNRPA, PRCC, SNRPGP15, HNRNPCL2, WDR77, ELAVL2, BUD31, HNRNPA3, PRPF4, TXNL4A, HNRNPU, PTEN, SF1, SRSF5, ZNF830, HNRNPUL1, PPRC1, GPKOW, PPIL4, TUT1,
PPIE, CWC25, FUS, XAB2, PABPC1, CWC27, U2SURP, DDX41, U2AF2, MFAP1, LIN28A, DHX8, PTBP1, ANKHD1, SF3B3, MSI1, CELF6, LSM4, SRSF8, RBM38, MAGOH, THRAP3, RBFOX2, SAMD4A, TIA1,
BCAS2, SNRPA1, SNRNP40, DAZAP1, ENOX1, SRSF3, SF3B4, CELF2, FXR2, CELF4, CPEB2, G3BP2, SUGP1, PRPF8, ZC3H10, AR, HNRNPF, CRNKL1, PUM2, TRA2B, HNRNPDL, SRSF1, SF3A3, SDE2, SYF2,
RBM3, IK, ELAVL3, PCBP3, RBM25, GPATCH1, KHDRBS3, HTATSF1, LSM6, SRRM1, MBNL1, FAM50A, RBM45, PPIL3, IGF2BP2, CDK10, SNRNP200, MATR3, USP39, FXR1, SF3B6, SNRPD3, RBMX2, WDR83, SNRPE,
HNRNPA1L2, ZNF638, CELF5, STEEP1, ELAVL1, CNOT4, QKI, KHDRBS1, PRPF3, TFIP11, HNRNPCL4, RBM24, SNRNP70, SNRPD2, WBP4, SF3B5, RBM6, SNIP1, PQBP1, SRSF6, SRSF7, TRA2A, PTBP2, PRPF31, PRPF19,
CELF3, FAM32A, EIF4A3, SRSF11, PRPF38A, RBM46, CDC5L, BUD13, PHF5A, ZC3H14, CCDC12, LENG1, CD2BP2, HNRNPH3, PRPF40A, SRSF10, PPWD1, SF3B1, LSM5, PPIL1, HNRNPAB, FRA10AC1, SRSF4, SNU13, SNRPG,
DDX46, ZRANB2, HNRNPC, DHX16, SRP54, SMNDC1, NOVA2, SRRM2, ELAVL4, SF3A1, PPIG, CTNNBL1, ISY1, HSPA8, PCBP2, U2AF1, RBMS1, RALY, DHX15, ANKHD1-EIF4EBP3, HNRNPK, HNRNPLL, LSM3, SRSF12, PRPF18,
PABPN1, RBMS3, EFTUD2, SNW1, ZRSR2, HNRNPUL2, HNRNPL, ZCRB1, NAA38

Study: PMC7190674
